# DNA-templated transcription termination

Organism: Xenopus laevis
Source: Gene Ontology annotations
Aspect: biological process
Evidence codes: IEA electronic annotation

The completion of transcription: the RNA polymerase pauses, the RNA-DNA hybrid dissociates, followed by the release of the RNA polymerase from its DNA template.

Genes annotated directly (1):
- ttf2.S (transcription termination factor, RNA polymerase II S homeolog): acts upstream of or within, IEA

Further genes annotated to more specific terms (1):
- pcf11.S (PCF11, cleavage and polyadenylation factor subunit S homeolog)

Identifier: GO:0006353
Synonyms: DNA-dependent transcription, termination; DNA-templated transcription, termination; termination of DNA-dependent transcription; termination of transcription, DNA-dependent
Parent terms: is a RNA biosynthetic process; part of DNA-templated transcription
Child terms with annotated genes: termination of RNA polymerase II transcription (1)
